# gsto2

Organism: Homo sapiens
Source: Harmonizome dataset GeneRIF Biological Term Annotations
Set type: biological term
Association: gene-biological term associations from literature-supported statements describing functions of genes
Measurement: association by literature curation

glutathione S-transferase omega 2. The protein encoded by this gene is an omega class glutathione S-transferase (GST). GSTs are involved in the metabolism of xenobiotics and carcinogens. Four transcript variants encoding different isoforms have been found for this gene.[provided by RefSeq, Jul 2010] (NCBI Entrez Gene Database, 119391)

Genes (11):
CYP2D6 CYP2E1 GSTA1 GSTA2 GSTM1 GSTM2 GSTO1 GSTO2 GSTT1 GSTZ1 XRCC1
